# WDR55

Organism: Homo sapiens
Source: miEAA, miRTarBase mature

microRNAs (33):
- hsa-let-7b-5p
- hsa-miR-1273h-5p
- hsa-miR-128-3p
- hsa-miR-1972
- hsa-miR-214-5p
- hsa-miR-216a-3p
- hsa-miR-24-3p
- hsa-miR-30b-3p
- hsa-miR-30c-1-3p
- hsa-miR-30c-2-3p
- hsa-miR-3122
- hsa-miR-338-3p
- hsa-miR-3681-3p
- hsa-miR-3689a-3p
- hsa-miR-3689b-3p
- hsa-miR-3689c
- hsa-miR-3913-5p
- hsa-miR-4284
- hsa-miR-4310
- hsa-miR-450a-1-3p
- hsa-miR-5582-5p
- hsa-miR-5693
- hsa-miR-6513-5p
- hsa-miR-6514-3p
- hsa-miR-6779-5p
- hsa-miR-6780a-5p
- hsa-miR-6788-5p
- hsa-miR-6811-3p
- hsa-miR-6847-3p
- hsa-miR-6895-5p
- hsa-miR-7157-5p
- hsa-miR-7977
- hsa-miR-887-5p
